microRNA set: Cdr2l
Species: Mus musculus
Database: miEAA, miRTarBase mature

microRNAs (16):
mmu-miR-3082-5p, mmu-miR-339-5p, mmu-let-7b-5p, mmu-miR-1967, mmu-miR-1195, mmu-miR-26a-5p, mmu-miR-3089-5p, mmu-miR-34b-5p, mmu-miR-804, mmu-miR-709, mmu-miR-298-5p, mmu-miR-759, mmu-miR-3968, mmu-miR-1199-5p, mmu-miR-149-5p, mmu-miR-758-3p
